Structure: hypodermis (part 3 of 4)
Species: Caenorhabditis elegans
Database: WormBase anatomy annotations
Description: Epidermal layer.
Identifier: WBbt:0005733
Parent terms: is a Tissue; part of epithelial system
Child terms with annotated genes: anterior hypodermis (1492); rectal epithelium (1566); hook hypodermis (3); tail hypodermis (925); hypodermal cell (2946)
Further genes annotated only to more specific terms: 2107

Genes expressed here, continued:
- ctbp-1: WBPaper00046138
- nmy-1: partial, WBPaper00006149
- gst-4: WBPaper00005888
- upp-1: WBPaper00035098 | enriched, WBPaper00037950
- nhr-23: WBPaper00041419; WBPaper00042262 | enriched, WBPaper00050990 | uncertain, WBPaper00003081
- F59B10.3: WBPaper00002319
- snb-1: WBPaper00006525 | enriched, WBPaper00037950; WBPaper00051245
- dhs-5 (putative oxidoreductase dhs-5): WBPaper00027104 | enriched, WBPaper00037950; WBPaper00050990; WBPaper00065841
- mtre-1: WBPaper00006525 | enriched, WBPaper00037950; WBPaper00061340
- lis-1: WBPaper00004895
- mlt-3: WBPaper00050382 | enriched, WBPaper00037950; WBPaper00065841
- nrde-3: WBPaper00065028
- C24B5.4: enriched, WBPaper00037950 | uncertain, WBPaper00029055
- ilys-3: WBPaper00049981
- dhs-31: WBPaper00005281 | enriched, WBPaper00037950; WBPaper00065841
- dnj-11: WBPaper00006525; WBPaper00029055
- mlt-9 (MAM domain-containing protein): WBPaper00026763 | enriched, WBPaper00037950; WBPaper00061340; WBPaper00065841
- cnc-2: WBPaper00032891 | enriched, WBPaper00037950; WBPaper00050990; WBPaper00065841
- emb-9: WBPaper00056581
- grl-15: WBPaper00006525; WBPaper00028754 | enriched, WBPaper00037950; WBPaper00050990; WBPaper00061340; 1 more
- EEED8.2: WBPaper00031915 | enriched, WBPaper00037950
- pat-12: WBPaper00006525; WBPaper00037850 | enriched, WBPaper00065841
- egl-27: WBPaper00041419; WBPaper00037946; WBPaper00046304
- sma-3: WBPaper00005567; WBPaper00026644; WBPaper00046090
- ima-3: WBPaper00057211
- sma-1 (Spectrin beta chain): WBPaper00025184; WBPaper00040002 | enriched, WBPaper00037950; WBPaper00065841
- nex-1: WBPaper00003602
- nhr-3: WBPaper00031532 | partial, WBPaper00029055
- sid-3: WBPaper00041467
- pals-26: WBPaper00006525 | enriched, WBPaper00051245
- unc-52: WBPaper00006525 | enriched, WBPaper00037950; WBPaper00061340
- age-1: WBPaper00041188
- mage-1: WBPaper00005281 | enriched, WBPaper00037950
- cyd-1: WBPaper00003752
- nsy-1: WBPaper00004669; WBPaper00006525 | enriched, WBPaper00051245

Genes expressed here: WBPaper00005281; WBPaper00006525 (4):
F26A1.8, rpl-10L, viln-1, vps-13A

Genes expressed here: WBPaper00005281 (20):
- acs-11 (fatty Acid CoA Synthetase family)
- C04F5.8 (tRNA (guanine(46)-N(7))-methyltransferase)
- C17G10.1 (uS12 prolyl 3-hydroxylase)
- F45D11.14 (AAA domain-containing protein)
- F46C5.6 (Serine/threonine-protein phosphatase 4 regulatory subunit 4)
- F54C9.7 (uncharacterized protein)
- F57C9.4 (C2H2-type domain-containing protein)
- iars-1 (Isoleucine--tRNA ligase, cytoplasmic)
- iff-2 (Eukaryotic translation initiation factor 5A-2)
- M03C11.3 (PH domain-containing protein)
- mdt-28 (Coiled-coil domain-containing protein mdt-28)
- npp-1 (Nucleoporin Nup54 alpha-helical domain-containing protein)
- pac-1 (GTPase-activating protein pac-1;PH domain-containing protein;Rho-GAP domain-containing protein)
- pfk-1.1 (ATP-dependent 6-phosphofructokinase 1)
- pycr-4 (Putative pyrroline-5-carboxylate reductase 4)
- rsks-1 (Ribosomal protein S6 kinase beta)
- rsr-1 (PWI domain-containing protein)
- W01G7.4 (putative RNA polymerase II nuclear localization protein SLC7A6OS)
- Y61A9LA.1 (Major facilitator superfamily (MFS) profile domain-containing protein)
- ztf-18 (C2H2-type domain-containing protein)

Genes expressed here: WBPaper00006525 (290):
cpsf-2, lmd-3, btbd-10, ccm-3, C16C10.4, idha-1, sra-39, cfim-2, snr-5, maea-1, acl-4, got-1.2, lat-1, frm-4, mel-32, Y32H12A.8, dhc-1, imph-1, rpsa-1, dhhc-4, git-1, tbc-10, rplp-2.2, arr-1, erd-2.1,
chin-1, nduf-9, cup-5, Y42G9A.3, sra-2, adk-1, T28C6.7, C50D2.7, pbrm-1, F16A11.1, ttc-7, ddx-17, hinf-1, adss-1, vps-52, dis-3, rpl-12, ubql-1, bris-1, peli-1, acdh-11, mig-10, atp-3, gid-1, F11F1.1,
F41E7.9, mfsd-10, cul-5, vps-2, asm-1, str-168, his-44, rps-4, ampd-1, gana-1, pmp-5, add-1, nhr-185, cel-1, gsp-1, hmg-1.2, Y71F9AL.9, nifk-1, eif-3.E, rpl-7A, rnr-1, F53E10.1, ttc-36, tax-2, kin-19,
ephx-1, M106.3, cex-2, syf-1, dnj-9, Y47G6A.7, srd-39, mthf-1, dhs-23, pdhb-1, ptr-19, cav-2, kars-1, cox-6A, lmbr-1, cts-1, rpl-34, rle-1, F10E7.5, ddx-19, ubc-1, zag-1, elo-1, vav-1, C30F12.2,
F26F4.6, Y54G11A.7, rfl-1, toe-4, srp-2, tre-5, ife-4, rom-1, C10G8.8, hadb-1, B0511.6, cyk-4, srab-15, tbc-13, fubl-1, cct-2, pssy-1, ldh-1, maph-9, srw-118, pad-1, mab-21, srh-15, ntl-2.1, F53E4.1,
mrp-6, pde-3, rhr-1, eat-17, hpo-9, pxmp-4, lrp-2, tli-1, ucr-2.2, tmem-189, C18F10.7, spk-1, larp-1, rpl-31, F53B1.2, T09F3.2, abcf-2, srz-74, atgl-1, sahd-1, rgs-9, sdhb-1, mbf-1, cyp-29A2, rgr-1,
ntfc-1, Y41D4A.4, grd-12, rps-21, atp-2, eif-3.L, abt-4, srt-20, bet-1, W08F4.3, lonp-1, C13F10.7, pgp-12, ZC373.5, rps-15A, nrd-1, sru-31, grh-1, ham-3, ech-1.2, hphd-1, eif-2A, eif-1, crh-2, idh-1,
Y53C12B.1, uig-1, C11D2.4, mig-23, dnj-20, clp-9, sre-53, rnf-145, ceh-74, tpa-1, paa-1, prps-1, elo-3, gldc-1, eif-2Bepsilon, clh-5, nstp-4, F19B6.1, cdk-12, gpd-2, mig-38, nmt-1, fath-1, ZK512.2, atp-1,
sre-29, T09B4.8, egl-19, odr-8, kin-18, rpl-24, srab-21, rbm-28, sftb-2, C05D11.5, H27A22.1, F33H2.3, vdac-1, grd-16, T26C12.1, gly-3, tsn-1, apm-3, alh-7, C17H11.6, eif-6, rer-1, akir-1, pxd-1, oatr-1,
his-64, dapk-1, pitr-3, cubn-1, hrg-13, dnj-25, mask-1, dct-6, Y48C3A.1, alh-6, Y59C2A.2, srxa-1, pld-1, Y69A2AR.18, gale-1, syf-3, soc-2, R11.3, C08B6.8, R166.2, pak-2, rab-1, Y66D12A.7, snr-1, rgl-1,
T24H10.1, dgk-4, cfim-1, rps-23, metl-1, repo-1, lin-10, swsn-4, pqbp-1.1, frl-1, rpn-5, rps-17, hosl-1, C32E8.9, nol-6, gcst-1, dhs-19, ppm-1.A, cap-2, cest-31, F40F8.1, hum-1, phdh-1, dyf-5, tmem-135,
cash-1, tag-335, mfb-1, cul-3, apb-3, kel-3, rsp-8, let-754, nhr-112, E02D9.1, F25B5.6, mrps-17, nas-27, ccr-4, vha-16

Genes expressed here: WBPaper00006525 | enriched, WBPaper00037950 (32):
- atz-1 (Protein atz-1)
- best-3 (Bestrophin homolog)
- C29G2.2 (pseudo)
- cerk-1 (Ceramide kinase 1)
- col-129 (Collagen triple helix repeat protein;Nematode cuticle collagen N-terminal domain-containing protein)
- daf-31 (N-alpha-acetyltransferase daf-31)
- dao-3 (C-1-tetrahydrofolate synthase, cytoplasmic)
- duxl-1 (Homeobox domain-containing protein)
- F09E5.3 (Putative deoxyribose-phosphate aldolase)
- F47B7.2 (Sulfhydryl oxidase)
- gcc-1 (GRIP domain-containing protein)
- gst-10 (Glutathione S-transferase P 10;glutathione transferase)
- hmg-11 (HMG)
- K10B3.1 (Small EDRK-rich factor-like N-terminal domain-containing protein)
- lbp-1 (Fatty acid-binding protein homolog 1)
- lmtr-2 (Ragulator complex protein LAMTOR2 homolog)
- mkk-4 (MAP kinase kinase mkk-4)
- mlc-5 (Myosin-2 essential light chain)
- ndua-5 (putative NADH dehydrogenase)
- pgm-1 (phosphoglucomutase (alpha-D-glucose-1,6-bisphosphate-dependent))
- pgph-2 (Phosphoglycolate phosphatase)
- pgph-3 (Phosphoglycolate phosphatase)
- prel-1 (PRELI/MSF1 domain-containing protein)
- prx-6 (Peroxisomal ATPase PEX1)
- rap-1 (Ras-related protein Rap-1)
- ref-1 (Regulator of fusion ref-1)
- rpl-11.2 (Large ribosomal subunit protein uL5B)
- rps-14 (Small ribosomal subunit protein uS11)
- rps-27 (Small ribosomal subunit protein eS27)
- sel-9 (Suppressor/enhancer of lin-12 protein 9)
- W09C5.1 (Ribosome biogenesis protein NSA2 homolog)
- ZK632.4 (putative mannose-6-phosphate isomerase)

Genes expressed here: WBPaper00006525 | enriched, WBPaper00050990 (4):
dnj-28, bpnt-1, pinn-1, oga-1

Genes expressed here: WBPaper00006525; WBPaper00038444 (11):
rml-1 mlp-1 prmt-1 R07E5.7 cth-2 hip-1 F13B12.1 Y40B1B.7 rtfo-1 lnkn-1 bcat-1

Genes expressed here: WBPaper00006525 | enriched, WBPaper00065841 (9):
acds-10, best-24, K07E3.4, nstp-2, prx-11, sul-3, tdo-2, tep-1, ugt-58

Genes expressed here: WBPaper00006525; WBPaper00025129 (7):
egli-1, zipt-17, chup-1, mboa-6, tag-123, sft-4, xbx-6

Genes expressed here: WBPaper00006525; WBPaper00053510 (6):
srbc-58, srxa-14, srz-94, sre-22, sre-7, srab-6

Genes expressed here: WBPaper00041419 (5):
- aly-2 (Chromatin target of PRMT1 protein C-terminal domain-containing protein)
- dmd-4 (Doublesex- and mab-3-related transcription factor dmd-4)
- eor-1 (C2H2-type domain-containing protein;Zinc finger protein)
- fos-1 (Transcription factor fos-1)
- lsy-2 (Zinc finger protein lsy-2)

Genes expressed here: WBPaper00048680 (4):
ral-1, sec-15, sec-8, syx-5

Genes expressed here: WBPaper00038444 (5):
- cwc-15 (Spliceosome-associated protein CWC15 homolog)
- F15G9.1 (Suppressor protein SRP40)
- glb-10 (Globin domain-containing protein)
- gyg-1 (Glycogenin-1)
- oig-2 (Ig-like domain-containing protein)

Genes expressed here: WBPaper00005281 | enriched, WBPaper00065841 (4):
B0034.1 dhs-21 ptr-8 R12E2.7

Genes expressed here: WBPaper00026667 (4):
- did-2 (Charged multivesicular body protein 1b)
- apa-2 (AP-2 complex subunit alpha)
- pacs-1 (Phosphofurin acidic cluster sorting protein 2)
- F23H11.4 (Rho-GAP domain-containing protein)

Genes expressed here: WBPaper00029055 (11):
apy-1, ceh-79, ceh-83, F27D4.4, flh-2, ldb-1, nhr-119, nhr-133, nhr-42, nhr-65, R53.5

Genes expressed here: WBPaper00036040 (8):
cox-6C, ebp-2, F29B9.8, F49C12.11, mrpl-28, pmpl-1, twf-2, Y57G7A.6

Genes expressed here: WBPaper00036127 (5):
- mir-52 (ncRNA)
- mir-53 (ncRNA)
- mir-54 (ncRNA)
- mir-55 (ncRNA)
- mir-56 (ncRNA)

Genes expressed here: WBPaper00040962 (4):
- clp-1 (Calpain clp-1)
- clp-6 (Calpain catalytic domain-containing protein)
- clp-7 (Calpain catalytic domain-containing protein)
- tra-3 (Calpain-5)

Genes expressed here: WBPaper00042262 (6):
- atf-7 (Transcription factor atf-7)
- attf-4 (AT hook-containing protein attf-4)
- nhr-46 (Nuclear Hormone Receptor family)
- nurf-1 (Bromo domain-containing protein;Bromodomain-containing protein;DDT domain-containing protein;Nucleosome-remodeling factor subunit NURF301;Nucleosome-remodeling factor subunit NURF301-like)
- pqn-21 (C2H2-type domain-containing protein)
- ztf-26 (C2H2-type domain-containing protein)

Genes expressed here: WBPaper00042533 (4):
pud-1.1, pud-1.2, pud-2.1, pud-2.2

Genes expressed here: WBPaper00044287 (8):
spsb-1 pash-1 mvb-12 spsb-2 W09G3.7 K07F5.16 F09G2.2 rab-39

Genes expressed here: WBPaper00050037 (7):
- sup-21 (tRNA-Trp)
- sup-34
- sup-24 (tRNA-Trp)
- sup-28 (tRNA-Trp)
- sup-33 (tRNA-Trp)
- sup-7 (tRNA-Trp)
- sup-5 (tRNA-Trp)

Genes expressed here: WBPaper00054298 (16):
lin-59, set-21, set-25, set-23, set-20, met-2, set-4, set-14, set-12, set-10, set-3, set-26, set-31, set-19, mes-2, met-1

Genes expressed here: WBPaper00056905 (4):
clp-2, epg-4, epg-5, epg-9

Genes expressed here: enriched, WBPaper00037950 (1075):
nfki-1, B0303.7, T26C5.4, F22E5.2, txt-11, cert-1, ZK632.12, Y71A12B.11, pcf-11, tbx-11, Y55F3AM.9, lsm-6, Y71G10AR.4, Y38H8A.4, mmab-1, rars-2, skr-15, athp-3, T25E12.6, C10C5.4, madf-5, mex-6, Y60A3A.21, F54C8.7, bath-10,
srp-5, mig-2, Y53C10A.6, K04G2.9, K10H10.4, gst-9, vps-25, cut-5, fbxa-167, F11D5.6, era-1, R07B7.10, ubc-14, chpf-1, Y45G5AM.6, C25H3.10, glrx-22, lbp-4, ZK899.1, fbxb-44, acs-1, W01H2.2, meg-3, sec-61.B, ttr-18,
T28C6.10, metl-5, picc-1, hcp-4, gmap-1, aqp-7, btb-11, F48E8.8, sdz-30, C49G7.10, fbxa-50, fkh-3, cyy-1, nduf-5, nlt-1, C36C5.14, R04D3.4, F14F8.8, mpc-2, eas-1, D1086.11, D1086.7, gld-3, T05A8.1, gei-13,
fbxb-59, bus-17, F54E7.9, C23H3.2, R08E3.3, F18E9.3, ifas-1, copz-1, thn-5, ltd-1, Y55D5A.1, fipr-26, rpoa-1, C49G9.2, C36C5.15, nhr-137, otub-1, dvc-1, sod-4, daz-1, C04G6.2, sec-61.G, Y5H2B.3, shc-2, cpg-2,
dsl-3, aldo-2, oac-51, gtnt-28, dad-1, enri-2, hst-6, F11A5.13, Y27F2A.8, C02F5.3, Y106G6D.8, rpb-5, sdz-19, F58G6.3, sdz-14, clec-45, C23G10.2, pat-9, moe-3, mrps-33, tag-52, nstp-9, C30G4.4, spig-20, Y62H9A.15,
zipt-13, hcp-2, mans-3, ctn-1, C09E9.1, ceh-86, bckd-1B, lron-10, C45G9.12, ndua-12, vps-28, grl-24, ptr-12, fbxc-29, C35C5.8, comt-3, rfk-1, F22E5.20, ubc-16, fbxb-22, lig-1, sec-62, copd-1, gna-1, srlf-36,
C15H11.10, Y51H7C.12, kbp-3, col-93, pas-1, C25G4.2, C03A7.13, arl-1, W08G11.1, fat-4, F40E3.3, D1086.19, Y23H5B.2, ZK616.5, nhr-5, rnp-2, mrp-1, C07E3.10, C06E4.8, C11D2.7, fbxc-24, mrps-21, vit-3, Y57G11B.5, gfi-2,
F27D9.7, rps-20, rpl-14, sdz-32, coq-1, bgnt-1.2, C44H9.5, rml-4, ZK470.2, nas-36, Y66D12A.21, grsp-4, K02B12.2, F26H9.5, exh-1, C25G4.3, Y52B11A.8, F27E5.7, fat-1, H25K10.4, F55A11.1, F14H3.5, spcs-3, gtnt-44, apc-11,
bus-22, nhr-140, tmem-258, dyf-4, T04G9.4, tbx-40, fat-3, tag-276, tmed-3, moc-2, sqv-1, try-14, C13E3.1, zif-1, F13D12.8, Y106G6D.2, fis-2, mrpl-48, F21C10.4, col-147, F35G2.5, lmtr-3, F28B3.6, lpd-7, nhr-153,
ZK686.1, Y104H12D.2, zip-7, clec-87, cyn-6, skr-7, Y43F4B.10, rpb-12, osta-2, sco-1, san-1, kbp-4, ule-4, tbx-33, mrps-18.C, mrpl-49, T23B3.2, dhs-1, lsy-27, R10E4.9, T20B12.7, K09D9.1, cye-1, nhr-53, endu-1,
C35A5.6, rab-30, D1086.9, R160.2, Y95B8A.6, F36D1.8, R04A9.7, T22D1.5, F37B12.1, C33G3.4, cyn-11, F14H3.3, nssp-49, pfkb-1.1, C01B10.11, Y106G6E.4, K01D12.1, fbxb-84, sptl-3, toe-2, C45B2.3, clc-8, M7.8, F13B12.4, C54F6.3,
F48F7.6, Y7A5A.2, Y9C9A.16, C30F12.4, vps-20, F52B11.2, trap-3, F44A6.4, H09G03.1, F25B4.8, K12H6.10, B0294.3, W04B5.1, B0563.1, cyn-10, F41F3.8, ccch-1, mrpl-34, F48F7.5, sulp-2, F10G2.4, spp-4, hmg-3, atg-3, F11A5.5,
frm-7, W09G12.10, Y4C6B.1, K06H6.2, spcs-2, ufm-1, gtnt-41, pamn-1, svh-1, F35F10.7, rde-11, nhr-47, H04M03.3, Y51H7C.7, lec-4, eef-1B.2, cyb-2.2, R08B4.3, mdt-4, H12D21.10, tag-273, fat-2, kcmf-1, T18D3.6, F18A1.7,
fbxa-38, ostf-4, R12B2.2, fkh-2, Y6B3B.9, snpc-1.1, lonp-2, fbxb-3, Y106G6D.1, F07E5.7, ZK909.3, fbxb-26, Y43B11AL.1, T20F10.2, C35B1.4, col-139, Y37E11B.2, H32K16.2, F44E2.9, emre-1, ins-11, Y55F3BR.6, nhr-163, F59C12.4, C56E6.2,
W08F4.5, Y49F6B.12, ZK849.6, ani-1, dsl-2, C07A4.2, hap-1, C14H10.3, T09B4.4, fbxa-67, sdz-16, C42C1.8, C03H5.5, Y54F10AM.6, ZC308.4, T04C12.8, arl-5, R08E5.4, C47E12.2, W04C9.2, F55C9.5, F09F7.6, gtnt-22, ZK1248.19, ZK1053.4,
apn-1, col-137, F17A2.13, Y37E11B.7, C17B7.3, F57G12.1, DY3.8, C13A2.11, cytb-5.2, T28C6.8, taf-7.2, ZK973.1, C07A9.9, F43G9.13, cec-8, T04A8.8, pars-1, Y71G12B.23, sqv-7, vhl-1, ccch-3, natc-3, clec-225, rml-3, skr-14,
K02C4.5, C14H10.2, pab-1, C38D9.2, Y32B12B.1, nhr-139, R107.5, D1007.4, tmbi-4, F56B3.2, R186.3, popl-7, F57G9.3, trcs-1, EGAP2.2, gphr-2, K02D3.2, D1014.4, nhr-2, F42F12.4, C44B7.5, gtnt-54, efn-2, bgnt-1.3, Y53F4B.23,
Y54E5A.8, ZK813.7, F46B6.5, C49H3.4, txt-19, mff-1, F43D2.6, C01G8.1, T07A5.1, F37C4.4, ndua-13, dhfr-1, C40A11.4, memi-3, gtnt-58, Y50D4A.5, cest-35.1, T09D3.8, R02F2.1, alfa-1, tads-1, T13F2.9, fbxb-41, Y67A6A.1, ivph-3,
rbx-2, F53F1.2, C17E4.10, C31H2.4, fbxb-91, R11G1.7, C05G5.7, ajm-1, stha-3, dnj-15, F22B7.9, serp-1.1, T01D1.4, F37F2.2, Y60A3A.23, spp-31, natb-1, col-140, vet-6, fbxb-74, C38D9.8, gbh-1, pri-1, F59A2.5, col-42,
clec-238, C45B2.8, nhr-256, B0250.5, C45E5.1, W05B10.4, C29E4.15, vet-2, F29B9.7, D1044.1, Y41D4A.3, svh-5, nhr-270, F15H10.8, spn-4, hrg-14, nlp-56, vps-8, ZK899.6, F33D11.1, F44E7.9, R01H2.7, gln-6, pals-19, Y58A7A.4,
K02G10.5, F41B4.3, moag-4, Y53F4B.39, cps-6, T07A9.12, pqn-72, Y47D7A.2, T21D12.12, ufl-1, asns-2, K11H3.3, ctns-1, nlp-18, ceh-93, K02E2.6, T07D10.3, vit-1, C35E7.5, col-98, F25D1.3, F20D1.3, Y52D5A.1, F01F1.15, mak-2,
F16G10.1, M60.6, F49C12.9, pals-32, T15H9.5, cyp-34A9, F39F10.4, F56A11.5, C16E9.2, C35D6.4, C51E3.6, F13E9.13, F47G3.1, tmed-10, bli-5, K11H12.5, F45D3.2, nhr-92, K08H2.7, C02G6.1, Y53C12A.3, srbc-25, tag-267, Y4C6A.3, eef-1G,
sams-1, mes-3, T23E7.6, prk-2, H06A10.1, acs-3, pes-1, Y37D8A.3, C29A12.6, ent-6, C30F12.3, pfd-4, F35C5.1, chil-7, ndub-10, nhr-161, spcs-1, Y59A8B.12, asg-2, F36D4.5, F35F10.5, T13F3.6, F46B3.19, nssp-20, vsra-1,
C30G12.4, cey-3, nlp-67, slc-25A18.1, F55A11.7, ppcd-1, rml-5, pno-1, jmjd-3.2, kbp-1, rab-21, nhr-104, mfsd-13.2, C10C5.5, C07B5.2, F36D1.5, M03B6.4, F31D5.2, ntp-1, flp-5, sma-4, Y58A7A.3, mam-2, sec-22, ocrl-1,
nduv-2, gtnt-25, F09E5.8, gly-6, col-178, Y65A5A.1, cutl-2, F57B1.9, F55A11.6, F02D8.4, exos-3, C01A2.4, nlp-17, C35E7.3, prmn-1, T12G3.6, dohh-1, col-179, K11D12.13, Y38E10A.3, ZK669.2, B0281.5, C35D10.1, nuaf-1, gfat-1,
ZK1127.3, oxy-5, rps-5, F54D5.5, baf-1, C16A3.5, C30B5.2, nspe-7, flh-3, tut-2, ZC196.4, dnj-23, F14B6.3, gst-24, nola-3, atf-2, fbxb-75, C09B8.8, toh-1, C44C10.11, nhr-44, Y38E10A.14, sip-1, rpia-1, Y49G5A.1,
skr-13, rif-1.1, ZK909.6, fbxb-18, Y73C8C.8, rabr-1, F36H12.5, ZK1307.9, F02E9.1, samt-1, ykt-6, F11G11.13, R07A4.3, sym-2, W03C9.5, fbxa-37, scpl-3, bca-2, Y105C5A.14, nex-3, nstp-3, F18A11.2, Y57A10C.11, nhr-90, vha-4,
C08F1.6, Y62E10A.13, nspe-5, F40A3.4, D1086.10, lbp-7, Y69A2AR.24, Y47D3A.32, F57B1.5, fbxc-28, rplp-0, sqv-8, T28H10.2, F23F1.2, T20D4.7, tin-13, C17E4.2, psd-1, gly-8, cdc-25.3, Y50D4B.6, tmed-4, srlf-5, nssp-65, T10E9.8,
fbxc-54, mif-3, C54C8.4, C42C1.12, ZK185.3, idh-2, vha-14, Y43E12A.2, his-41, oma-2, Y41C4A.11, D1086.3, C54D10.10, R04D3.3, glrx-21, C24H10.3, W04A8.5, C54F6.12, cpi-1, ttr-31, cnc-5, T05G5.5, E04F6.9, ttr-38, oef-1,
K02E7.6, K02A6.3, bus-6, nduv-3, ZC155.4, F10G7.5, chch-3, kdp-1, deps-1, Y47G6A.9, che-13, vit-2, F57C2.4, Y69E1A.1, nhr-177, nhr-180, B0252.3, cpg-24, Y50E8A.1, spe-48, isp-1, fbxb-66, F14F3.5, Y54G2A.37, Y116A8C.20,
mrpl-13, T28H10.1, F55B12.10, T10F2.5, chw-1, F42H10.6, drap-1, pnk-1, vab-8, C53C11.2, F14H3.6, arrd-2, plpp-1.1, fbxb-104, gakh-1, F57G8.7, pfd-2, vet-1, btb-8, slcf-2, vps-29, orc-5, K04G2.10, F32D8.14, php-3,
Y47H10A.2, T19C3.3, pqn-92, sprp-4, nssp-15, use-1, cri-2, dbd-20, skr-19, tbca-1, E01G4.7, C13F10.5, phf-34, C05A9.2, marb-1, F55G11.1, ttr-7, mex-5, E02H1.1, dnj-7, B0310.2, rhi-1, ZK546.2, F59A1.6, Y71G12B.18,
R102.6, fbxa-52, C44E12.1, alkb-1, K02E7.10, C36C5.12, msa-1, rocf-1, ZC412.10, pes-10, ung-1, T20G5.9, W04E12.2, T20D4.12, C37E2.2, ule-3, aqp-10, rig-6, C46H3.2, spi-1, F48G7.4, K07A12.1, air-1, fbxa-24, ZK829.9,
pos-1, noca-1, C38C10.3, dlat-2, znf-593, arrd-10, ttm-2, btb-6, T23F2.5, F48C5.2, ceh-40, fbxb-54, pcbd-1, hpo-25, C54D1.7, zmp-4, F48F7.3, sdz-9, vps-37, phip-1, T23B12.5, F32G8.3, ref-2, Y39B6A.3, R05A10.1,
Y41C4A.12, T23G7.3, C25H3.14, M57.1, W01A8.6, C49C3.8, ulp-3, rga-1, F40G9.15, C06E8.5, atg-16.2, T13G4.7, fbxc-21, mlt-7, Y110A2AL.4, mrpl-53, let-383, elt-1, nhr-14, F22F4.4, R04A9.6, spr-3, C10A4.10, citk-1, perm-5,
F36G3.1, str-85, nssp-57, grd-13, F49D11.6, C25F6.1, R13D11.10, xpo-1, C09B7.2, nlp-4, W05H9.3, taf-9, tmem-218, C34D10.1, rps-13, col-20, ZK1098.11, erh-1, T23F2.4, F09E5.11, C23F12.4, T23F6.5, cylc-1, ZK1307.1, C17B7.5,
cyp-34A8, sdz-28, cdc-7, C31H5.4, dut-1, cisd-1, Y51A2D.21, srv-36, fbxb-42, rplp-1, viro-2, uncp-18, hmg-6, ckc-1, cat-4, lron-3, F36H5.4, gst-42, mrps-11, B0457.6, fbxc-34, ngp-1, F13B9.2, F58E2.2, dhhc-9,
Y2H9A.4, pms-2, F47B8.2, col-146, Y54G2A.11, F28F8.7, sepa-1, F45E1.4, C44B11.6, T13C5.6, nuo-3, F35C11.5, npr-40, clec-88, btb-10, tbx-43, twk-25, T21C9.13, W03G11.4, str-31, R07E3.4, grd-10, soc-1, vpat-1, D1086.6,
dnj-24, C55A6.4, chts-1, D2096.10, H41C03.1, Y47D9A.1, kin-20, swip-10, srf-5, T07G12.3, W05F2.3, bmy-1, C01G6.3, sid-5, nhr-109, T24D5.6, obr-2, skr-16, fbxa-215, dhcr-24, T01C3.11, nadk-2, fbxb-95, F47D12.6, hum-6,
F25B4.7, K09F6.10, skr-9, pqn-68, nol-16, W09D6.5, F45H10.2, nhr-11, R102.7, xol-1, fbxa-69, nhr-127, slc-25A21, Y49F6B.2, F17E9.4, gyg-2, txt-6, Y5H2A.4, K09C6.2, F53F4.16, tag-151, bus-12, C05C8.7, ndx-3, F58E2.3,
egg-1, coa-3, nhr-94, ubl-5, C17H12.11, C54D10.9, Y51A2A.12, Y75B8A.18, fbxb-45, F36A2.7, Y54E10A.13, arv-1, cutl-15, F53F8.3, nhr-155, fipr-15, kcc-1, sfxn-2, rhgf-2, wago-5, cbd-1, dhc-4, cuc-1, kin-15, F38C2.7,
nas-10, arrd-14, F02H6.2, M162.6, cey-2, W04E12.4, B0546.4, F53C3.6, C29F7.2, nhr-34, lpr-6, K08B5.1, rps-16, dnc-3, cwf-19L2, C28H8.5, F40G9.6, Y73B6BL.27, mdt-20, H29C22.1, K03A11.1, cpt-4, H20J04.9, Y71G12B.17, T14B4.5,
rpb-10, jmjd-3.1, nspe-2, Y43F8B.9, fbxa-65, cup-2, fbxb-15, W04E12.3, sld-2, Y54E5A.5, F12E12.1, sdz-21, asfl-1, nhr-97, fbxc-18, C35C5.9, nasp-2, grl-22, dtmk-1, mcu-1, sds-22, T21C12.4, T11G6.4, him-3, nhr-152

Genes expressed here: enriched, WBPaper00037950; WBPaper00065841 (142):
F57H12.6, T16G1.2, ugt-39, col-141, E04F6.6, Y59E9AL.4, C15A11.7, R102.11, F23B12.4, F45E4.5, C13G3.1, nhr-147, F46C5.10, clec-146, argn-1, C08H9.15, ttr-32, ras-2, T12G3.2, col-133, cnc-11, R148.5, swt-5, R03A10.5, Y11D7A.3,
W01F3.2, cpg-22, skpo-3, F13D11.4, col-169, W02F12.8, best-17, F18E3.12, T06G6.6, nhr-205, cnc-8, Y18H1A.9, F45D3.4, F16C3.2, F53B3.5, hhat-1, col-162, F59E11.7, dcar-1, Y41G9A.10, tyr-6, cnc-7, K11D2.1, T04C12.7, R09B5.11,
F12A10.1, C26F1.1, C39E9.8, subs-4, col-17, bus-4, F56D6.8, C05D9.9, C18D11.6, sdz-33, dex-1, cpg-7, C11G10.1, bli-6, F32D8.7, F01G10.9, ugt-49, sqt-2, C03G6.17, F52E1.5, dbd-17, K07E1.1, F47E1.2, col-150, dpy-13,
F35H8.2, C50F4.8, F48C1.9, C09F5.1, col-184, grl-16, T02C1.1, R05D3.9, glam-3, lips-10, col-142, C29G2.6, sqt-1, kin-16, col-143, col-170, abu-12, Y45F10D.6, C02F5.14, nlp-34, gst-41, F13D12.3, zip-12, D1086.8, col-175,
pugs-8, C33A12.19, C32D5.12, haly-1, E04F6.8, Y55B1BL.1, col-65, col-113, ech-8, cnc-1, kynu-1, B0403.5, Y58A7A.2, col-96, F28H7.8, prx-13, clec-1, col-101, F46C3.6, C02F12.5, T05A7.1, col-176, C27B7.9, acp-6, AC3.5
